PIP2(20:3(8Z,11Z,14Z)/18:0)
Homo sapiens, Harmonizome dataset HMDB Metabolites of Enzymes

Link: http://www.hmdb.ca/metabolites/HMDB10128
Set type: metabolite
Association: protein-metabolite associations by manual literature curation
Measurement: association by literature curation

Genes (80):
PLEKHA8, PITPNM2, ATP8B3, PLCXD2, PIK3CD, PIGW, PIGL, ATP10A, PIGN, PLSCR4, PIGU, PLA1A, PITPNM3, PLCB1, PLCE1, PLCD1, PIP4P2, PIGA, PLCH2, ATP11A, PLSCR3, PIGX, ATP8A1, PIGY, PLCXD3,
PISD, PIGZ, PLCH1, INPPL1, CAVIN2, PITPNB, PIGV, PLCB3, PITPNM1, PIGT, PLCXD1, PIGS, PIP4P1, PLCD3, PIGH, PLCZ1, PLSCR5, INPP5D, ATP10D, TPTE2, PIK3CA, ACAP1, ATP9A, ATP11C, PIK3CG,
PIK3C3, ASAP1, PLSCR1, PIGB, PITPNA, PLCG1, PIGF, PIK3CB, PLTP, PLCB4, PITPNC1, PLCG2, PIGM, ATP8B2, PIGQ, PIGO, PLSCR2, ATP8A2, PREX1, PIGC, PIGG, PLCB2, ATP8B1, ATP8B4, PTEN,
PLCD4, ATP10B, PTDSS2, PTDSS1, ATP11B
